Gene list: Panic Disorder With Agoraphobia
Species: Homo sapiens
Database: Harmonizome dataset DisGeNET Gene-Disease Associations
Link: https://www.disgenet.org/browser/0/1/0/C0236800
Set type: disease
Association: gene-disease associations curated from genetic association studies
Measurement: genetic association by data aggregation from genome-wide association and other genetic association studies

Genes (7):
HTR1A, PKD2L1, FLT4, CRP, HCRTR1, HCRT, SLC6A4
